Gene set: Cell Differentiation Expanded Index WP2023
Species: Homo sapiens
Database: Enrichr library WikiPathway 2023 Human
Set type: genes taking part in a curated pathway
Resource: https://www.wikipathways.org/

Genes (21):
BORCS8-MEF2B, EZH2, HDAC5, ID2, KLF4, LEFTY1, LEFTY2, MEF2A, MEF2B, MEF2C, MEF2D, MTIF3, MYOD1, PAX7, RUNX2, SOX2, SRF, STAT3, TLX1, TLX2, TLX3
